GO term: polyprenol biosynthetic process
Species: Macaca mulatta
Database: Gene Ontology annotations
Description: The chemical reactions and pathways resulting in the formation of polyprenols, prenols with more than 4 isoprenoid residues, which may be all-trans, or a mixture of cis and trans.
Identifier: GO:0016094
Synonyms: polyprenol anabolism; polyprenol biosynthesis; polyprenol formation; polyprenol synthesis
Parent terms: is a isoprenoid biosynthetic process; is a polyprenol metabolic process; is a alcohol biosynthetic process
Aspect: biological process
Evidence codes: IBA biological aspect of ancestor

Genes annotated directly (1):
- DHDDS (dehydrodolichyl diphosphate synthase subunit): involved in, IBA
